# miRNA catabolic process

Organism: Xenopus laevis
Source: Gene Ontology annotations
Aspect: biological process
Evidence codes: IEA electronic annotation; ISS sequence or structural similarity

The chemical reactions and pathways resulting in the breakdown of miRNA, microRNA, a class of single-stranded RNA molecules of about 21-23 nucleotides in length, which regulates gene expression.

Genes annotated directly (3):
- dis3l2.L (DIS3 like 3'-5' exoribonuclease 2 L homeolog): acts upstream of or within, IEA
- dis3l2.S (DIS3 like 3'-5' exoribonuclease 2 S homeolog): acts upstream of or within, IEA
- lin28b.S (lin-28 homolog B S homeolog): acts upstream of or within, ISS

Identifier: GO:0010587
Synonyms: microRNA catabolic process
Parent terms: is a RNA catabolic process; is a miRNA metabolic process
